Organism: Homo sapiens
Source: miEAA, miRWalk Organs mature

microRNAs (17):
- hsa-miR-21-5p
- hsa-miR-132-3p
- hsa-miR-346
- hsa-miR-143-3p
- hsa-miR-200c-3p
- hsa-miR-637
- hsa-miR-125a-5p
- hsa-miR-199a-5p
- hsa-miR-429
- hsa-miR-27b-3p
- hsa-miR-200b-3p
- hsa-miR-125b-5p
- hsa-miR-26a-5p
- hsa-miR-200a-3p
- hsa-miR-519d-3p
- hsa-miR-138-5p
- hsa-miR-141-3p

microRNA set: Adipocytes
